# normal cell morphology

Organism: Schizosaccharomyces pombe
Source: PomBase single-locus phenotype annotations
Further genes annotated only to more specific terms: 3222

A cell phenotype characterized by normal cell morphology (i.e. size, shape, and structure).

Genes whose perturbation gives this phenotype (3):
- alg10 (dolichyl-phosphate-glucose--glycolipid alpha-glucosyltransferase Alg10): alg10delta (deletion, cell growth assay) PMID:30389790
- cdc42 (Rho family GTPase Cdc42): GFP-cdc42 (fusion_or_chimera, Not assayed or wild type, microscopy) PMID:25837586
- och1 (Golgi alpha-1,6-mannosyltransferase Och1): och1delta (deletion, Substance quantification) PMID:19202278

Identifier: FYPO:0000672
Parent terms: is a normal cellular physical quality phenotype
Child terms with annotated genes: normal spore morphology (20); normal vegetative cell morphology (3219); normal cell morphology during nitrogen starvation (11); normal morphology during phosphate starvation (1)
